nucleotide-sugar transport
Homo sapiens, Harmonizome dataset GO Biological Process Annotations 2015

The directed movement of nucleotide-sugars into, out of or within a cell, or between cells, by means of some agent such as a transporter or pore. Nucleotide-sugars are any nucleotide in which the distal phosphoric residue of a nucleoside 5'-diphosphate is in glycosidic linkage with a monosaccharide or monosaccharide derivative. (Gene Ontology, GO_0015780)

Link: http://amigo.geneontology.org/amigo/term/GO:0015780
Set type: biological process

Genes (7):
- SLC35A1 (solute carrier family 35 member A1)
- SLC35A2 (solute carrier family 35 member A2)
- SLC35A3 (solute carrier family 35 member A3)
- SLC35A5 (solute carrier family 35 member A5)
- SLC35B1 (solute carrier family 35 member B1)
- SLC35B4 (solute carrier family 35 member B4)
- SLC35D1 (solute carrier family 35 member D1)
